# Abnormality Of The Rib Cage

Organism: Homo sapiens
Source: Harmonizome dataset DisGeNET Gene-Disease Associations
Set type: disease
Association: gene-disease associations curated from genetic association studies
Measurement: genetic association by data aggregation from genome-wide association and other genetic association studies

A morphological anomaly of the rib cage. (Human Phenotype Ontology, HP_0001547)

Genes (16):
MAN2B1, SELENON, NEB, MGAT2, NOTCH3, TNNT1, EFNB1, OFD1, TRPV4, GNPTG, AR, MED12, PIEZO2, IGF1R, GNPTAB, PQBP1

Link: https://www.disgenet.org/browser/0/1/0/C4025763
